Organism: Mus musculus
Source: UniBind robust binding sites (part 3 of 3)
Method: ChIP-seq peaks with a well-placed motif match, within 1000 bases of a transcription start site; from most of the collection's experiments

Genes with a site, most supported first, continued:
Traj44, Traj43, Traj42, Traj41, Traj39, Traj38, Traj37, Traj36, Traj35, Traj29, Traj28, Traj27, Traj25, Traj24, Traj23, Traj17, Traj16, Traj12, Traj11, Traj7, Traj1, ENSMUSG00000076928, Oxa1l, Mrpl52, ENSMUSG00000096030,
Cdh24, Gm17606, Pabpn1, Irf9, Ipo4, Mdp1, Tinf2, Gm49067, Ripk3, Pspc1, Ift88, Ska3, Mrpl57, Micu2, ENSMUSG00000097303, Fgf9, Cab39l, Setdb2, Mtmr6, Mipep, Mipepos, Tnfrsf19, Ebpl, Ctsb, Neil2,
Esco2, Ptk2b, Dpysl2, Gm5464, Ppp2r2a, Dock5, Stc1, ENSMUSG00000114833, ENSMUSG00000114446, Egr3, Bin3, 9930012K11Rik, Slc39a14, Polr3d, Mir320, Rcbtb2, Rubcnl, Lcp1, Slc25a30, Tsc22d1, 1700108F19Rik, Ccdc122, Lacc1, Dnajc15, Wbp4,
Bora, Pibf1, Dis3, Commd6, Mir5130, Kctd12, ENSMUSG00000114980, Fbxl3, Obi1, Rbm26, Abcc4, Dzip1, Dnajc3, Rap2a, Stk24, Dock9, Tmtc4, Fbxo4, Rimoc1, Gm2093, Card6, Wdr70, Nup155, Nipbl, Nadk2,
Lmbrd2, Skp2, Amacr, Zfr, Drosha, 6030458C11Rik, Basp1, Gm5468, Myo10, Otulinl, Ropn1l, Gm49208, Cct5, Atpsckmt, Rpl30, ENSMUSG00000115685, Cox6c, Fbxo43, Slc25a32, Dcaf13, Lrp12, Eif3h, Ext1, Zhx2, Derl1,
9130401M01Rik, Rnf139, Gm49356, Gm2682, Lratd2, Pvt1, ENSMUSG00000098998, Asap1, Efr3a, Ptk2, Gm49066, Dennd3, 4933427E11Rik, Jrk, Them6, Ly6e, Zfp41, Zc3h3, Eef1d, Tigd5, Zfp623, Zfp707, ENSMUSG00000116120, Ccdc166, Exosc4,
Cyc1, Hgh1, Zftraf1, Lrrc14, Recql4, Lrrc24, Arhgap39, Zfp251, Zfp7, Gm49527, Commd5, Gm22107, Myh9, Txn2, Eif3d, Ncf4, Mfng, H1f0, Gm49544, Eif3l, Micall1, Polr2f, 1700088E04Rik, Pla2g6, Tmem184b,
Kcnj4, Tomm22, Gtpbp1, Sun2, Gm16576, Pdgfb, Syngr1, Tab1, Tnrc6b, Gm49512, Mrtfa, 4930483J18Rik, Xpnpep3, St13, Rbx1, Ep300, ENSMUSG00000080527, Tef, Tob2, Gm49476, Aco2, Phf5a, Pmm1, Gm20324, Arfgap3,
Tspo, Ttll12, Parvg, Atxn10, Lncppara, Cdpf1, Gramd4, ENSMUSG00000086424, Tbc1d22a, Brd1, Selenoo, Mapk11, Ppp6r2, Sbf1, Adm2, Lmf2, Sco2, C230037L18Rik, Gxylt1, 4833422M21Rik, Slc38a2, Gm38144, Rpap3, Endou, Senp1,
ENSMUSG00000097150, Wnt10b, Prkag1, Gm49442, Fmnl3, Nckap5l, Bcdin3d, Racgap1, Cox14, Cers5, Dip2b, Atf1, Letmd1, ENSMUSG00000097827, Csrnp2, Pou6f1, Gm49492, Bin2, Slc4a8, Fignl2, Acvr1b, Tamalin, A330009N23Rik, Nr4a1, Atg101,
Zfp740, Rarg, Slc61a1, Espl1, Gm49479, Myg1, D930007P13Rik, Itga5, Zfp597, Tfap4, Pam16, Coro7, Hmox2, Cdip1, Pmm2, Tmem186, Dexi, Socs1, Rmi2, Litaf, Snn, Rsl1d1, 2610020C07Rik, Mrtfb, Parn,
Mpv17l, Pdxdc1, Cep20, Abcc1, Dnm1l, Mapk1, Ccdc116, Ydjc, Ube2l3, Rimbp3, Hic2, Gm49573, Snap29, Pi4ka, Crkl, ENSMUSG00000116777, Gnb1l, Rtl10, 2510002D24Rik, Gm28539, Map6d1, ENSMUSG00000116913, Alg3, Eef1akmt4, Eef1ece2,
2510009E07Rik, Map3k13, 1300002E11Rik, Gm49607, Tmem41a, Tra2b, St6gal1, BC106179, Bcl6, Gm37419, Fam43a, Acap2, Ppp1r2, Bdh1, Gm15743, Pak2, Dynlt2b, Snx4, Heg1, Umps, Gm15829, Ccdc14, Sec22a, Slc49a4, Hspbap1,
Wdr5b, Iqcb1, Cox17, ENSMUSG00000095464, Adprh, ENSMUSG00000097576, Timmdc1, Arhgap31, 4932412D23Rik, Sidt1, Cd200r1, Cip2a, Dzip3, ENSMUSG00000087066, Cblb, Nxpe3, Rpl24, Gm28037, Filip1l, Cldnd1, Nsun3, 4930453N24Rik, Nrip1, D16Ertd472e, Mir155,
Hemk2, ENSMUSG00000116885, Mis18a, Urb1, Synj1, Il10rb, Ifnar1, Ifngr2, Tmem50b, Gm49722, Setd4, Dop1b, Chaf1b, Hlcs, Lca5l, Prdm15, B230307C23Rik, ENSMUSG00000097874, ENSMUSG00000023795, Ccr6, Prkn, Pacrg, Map3k4, 4732491K20Rik, Acat2,
Smok2b, Tcte2, Afdn, Gm49936, Wdr27, 1600012H06Rik, Phf10, Fam120b, Psmb1, Tbp, Pdcd2, Prdm9, Zfp677, Gm50433, Zfp213, Tnfrsf12a, Pkmyt1, Flywch1, Gm16275, Pdpk1, E4f1, Rab26, ENSMUSG00000117423, Pkd1, Zfp598,
Ndufb10, Meiob, Spsb3, Nubp2, Jpt2, Telo2, Clcn7, Ciao3, Metrn, Wdr24, Jmjd8, Mettl26, Pigq, Decr2, Pgap6, Mrpl28, Axin1, Arhgdig, Atp6v0e, Gm17382, Zbtb9, Gm50253, Smim29, ENSMUSG00000116884, Gm49741,
Zfp523, ENSMUSG00000117171, Def6, Gm49874, Fance, Cdkn1a, BC004004, Mtch1, ENSMUSG00000117575, Pim1, Gm26885, Cmtr1, Ubash3a, U2af1, Sik1, Brd4, Gm26549, Cyp4f41-ps, Zfp472, Kifc1, Daxx, BC051226, Tapbp, Gm19412, H2-K2,
ENSMUSG00000092512, AA388235, Hsd17b8, Gm50336, H2-DMa, Tap1, Psmb9, Tap2, Gm20496, Pbx2, Dxo, Whr1, Nelfe, Skic2, Ehmt2, Neu1, D17H6S53E, Gm20522, Atp6v1g2, Nfkbil1, H2-Q7, Vars2, ENSMUSG00000086867, Tubb5, Nrm,
Ppp1r18, ENSMUSG00000087443, 2310061I04Rik, Gm16279, Abcf1, H2-T23, ENSMUSG00000073405, BC023719, ENSMUSG00000092366, ENSMUSG00000092457, Trim39, Polr1has, Polr1h, ENSMUSG00000106106, Cd2ap, Slc25a27, Cyp39a1, Runx2, ENSMUSG00000073394, Cdc5l, B230354K17Rik, Aars2, Nfkbie, Slc35b2, Hsp90ab1,
Slc29a1, Gm16172, Mrps18a, Tjap1, Zfp318, Dnph1, Cul9, Mrpl2, Klc4, Ppp2r5d, Pex6, Pex39, Rpl7l1, Tbcc, Frs3, Gm21981, Gm15556, Foxp4, Dazl, Plcl2, Gm5094, Kat2b, Yju2, Gm16712, Mpnd,
Ubxn6, Hdgfl2, Dpp9, Fem1a, Plin3, Ptprs, Rfx2, Clpp, Fbxl17, Pja2, Man2a1, Ppp4r1, Twsg1, Ddx11, Zbtb14, Myl12b, Ndc80, Mettl4-ps1, Ypel5, Dpy30, Spast, Slc30a6, Yipf4, Fam98a, Crim1,
ENSMUSG00000117648, Fez2, Strn, Eif2ak2, Cebpzos, Cebpz, Ndufaf7, Rmdn2, Cyp1b1, Atl2, Hnrnpll, Gemin6, Thumpd2, Eml4, Kcng3, Prepl, Camkmt, Epas1, Mcfd2, Msh2, Cul2, Zeb1, ENSMUSG00000063087, ENSMUSG00000103138, Kif5b,
ENSMUSG00000117519, Mir1893, Gm28529, Rab18, Mpp7, Gm18763, Rock1, Mib1, Rbbp8, Gm50069, Gprasp3, Riok3, Mapre2, Zscan30, Ino80c, Rmp24, Tpgs2, AW554918, Pik3c3, Sap130, Ammecr1l, Wdr33, Map3k2, Ercc3, Gypc,
Apc, Gm10548, Reep5, Cdc23, Cdc25c, ENSMUSG00000097755, Kdm3b, Egr1, Ctnna1, Dnajc18, Tmco6, Ndufa2, Ik, Diaph1, Dele1, 1700086O06Rik, Gnpda1, Kctd16, Rbm27, Gm4013, Ythdc2, Pggt1b, Commd10, ENSMUSG00000117588, Dmxl1,
Srfbp1, Snx2, Zfp608, Gm4221, Lmnb1, Prrc1, Slc12a2, Ndst1, Rps14, Tcof1, Napg, Nars1, Gm50228, Impa2, Cidea, B430212C06Rik, Cep192, 4930549G23Rik, Ldlrad4, 4930503L19Rik, Stard6, Mex3c, Elac1, Cxxc1, Acaa2,
ENSMUSG00000088689, Gm23119, BC031181, Gm50313, Gm20544, Hdhd2, Ark2c, Epg5, Rbfa, Slc66a2, Zfp236, Gm10524, Zfp516, Zfp407, Mrpl21, Ighmbp2, 1810055G02Rik, Gm36608, ENSMUSG00000082848, Pitpnm1, Coro1b, Tbc1d10c, Ppp1ca, Gm50251, Kdm2a,
Rbm4b, Bbs1, Sf3b2, Gm50203, 4930481A15Rik, Drap1, AI837181, Fosl1, Efemp2, Mus81, Ap5b1, Rnaseh2c, Rela, Sipa1, Gm50315, Scyl1, ENSMUSG00000098543, ENSMUSG00000098974, Frmd8, Dpf2, Gm42067, Capn1, Cdc42bpg, Men1, Map4k2,
Rasgrp2, Rps6ka4, Fkbp2, Fermt3, Otub1, Rcor2, Spindoc, ENSMUSG00000099923, Zfta, Rtn3, 9830166K06Rik, Polr2g, Ubxn1, Snora57, 1810009A15Rik, Mir5136, Gm49416, Eml3, Rom1, Mta2, Eef1g, Ahnak, Asrgl1, ENSMUSG00000024658, Gm50345,
Fth1, Fen1, Tmem258, Sdhaf2, Cpsf7, A430093F15Rik, Cd6, Tmem109, Ccdc86, AW112010, Mrpl16, Osbp, Vps13a, ENSMUSG00000046388, Gm50277, Ostf1, Nmrk1, Klf9, Ptar1, Pum3, Rfx3, Cdc37l1, Ak3, Rcl1, Jak2,
Cstf2t, Atad1, Pank1, Kif20b, Hectd2, Kif11, Exoc6, Cep55, ENSMUSG00000069554, Plce1, Noc3l, Tbc1d12, Pdlim1, Sorbs1, Gm27042, Ccnj, Pik3ap1, Arhgap19, Frat2, Rrp12, Mms19, Ubtd1, Ankrd2, Pi4k2a, Marveld1,
Hps1, Gm16244, Cnnm1, Gm47936, Got1, Dnmbp, Erlin1, Bloc1s2, Btrc, ENSMUSG00000114673, Fbxw4, Oga, Trim8, Arl3, Sfxn2, Cnnm2, Nt5c2, Taf5, Slk, Gsto2, ENSMUSG00000092966, Itprip, Acsl5, Atrnl1, Eno4,
Rab11fip2, ENSMUSG00000091378, ENSMUSG00000043623, Fam204a, Cacul1, ENSMUSG00000092655, Nanos1, Prdx3, Csf2ra, Nmt2, Rpp38, Meig1, Suv39h2, Frmd4a, Camk1d, Sec61a2, ENSMUSG00000085818, Proser2, Celf2, Taf3, ENSMUSG00000103570, Gm37520, Rbm17, Fbh1, Ankrd16,
Trdmt1, Skida1, ENSMUSG00000086340, 4930426L09Rik, Pip4k2a, Msrb2, Abi1, Spopl, Psd4, Arrdc1, Nrarp, Ndor1, Tmem203, Anapc2, Ssna1, Uap1l1, Abca2, C8g, Fbxw5, Traf2, Edf1, Ajm1, Ubac1, Tmem250, Notch1,
Dipk1b, Surf6, Gm22879, Vav2, Wdr5, Mrps2, Gtf3c5, Tsc1, Ttf1, Coq4, Trub2, Slc27a4, Urm1, Odf2, Gle1, Dync2i2, Pkn3, Zdhhc12, Tbc1d13, Spout1, Miga2, Dolpp1, Ier5l, Tor1a, BC005624,
Usp20, Fnbp1, Ncs1, Abl1, Gm13427, LOC139307843, Prrc2b, Dnm1, Ptges2, Slc25a25, Naif1, Pip5kl1, ENSMUSG00000075405, St6galnac4, St6galnac6, Fpgs, Cdk9, Mir2861, Mir3960, Tor2a, Lrsam1, Rpl12, Snora65, Angptl2, Zbtb43,
Pbx3, Mapkap1, Phf19, Gm13448, Cntrl, Gsn, Ttll11, Rc3h2, Dennd1a, Nek6, ENSMUSG00000085201, Ppp6c, Acvr2a, Epc2, Rbm43, Nmi, Rif1, ENSMUSG00000084938, 4930555B11Rik, Gpd2, ENSMUSG00000054181, Pkp4, Tanc1, Baz2b, ENSMUSG00000086603,
Ly75, Rbms1, Tank, Psmd14, Dpp4, Ifih1, Fign, Cers6, Ppig, Ubr3, Tlk1, Dcaf17, Mettl8, Dync1i2, Dlx2, Map3k20, Sp3, Ola1, Gpr155, ENSMUSG00000087176, Lnpk, ENSMUSG00000087205, ENSMUSG00000052371, Mtx2, E030042O20Rik,
Agps, Ube2e3, Itga4, Dnajc10, Calcrl, Selenoh, Zdhhc5, Clp1, Ptprj, Celf1, Psmc3, Gm13778, Ddb2, Ambra1, Api5, Ldlrad3, Trim44, Cd44, Apip, Pdhx, Cat, Lmo2, Prrg4, Rcn1, Lin7c,
Lgr4, Ccdc34, Katnbl1, Arhgap11a, Aqr, ENSMUSG00000099470, Fam98b, Eif2ak4, Bub1b, Ankrd63, Rmdn3, Dnajc17, Zfyve19, Vps18, Ino80, Chp1, Exd1, Rtf1, Itpka, Mapkbp1, Ehd4, Tmem87a, Ganc, Snap23, Cdan1,
Gm22953, Spg11, ENSMUSG00000081219, Bloc1s6, Bloc1s6os, Secisbp2l, Cops2, Galk2, Atp8b4, Gabpb1, ENSMUSG00000098024, Usp8, Sppl2a, Ap4e1, Astl, Bcl2l11, Zc3h6, Gm10762, Slc20a1, Gm56350, Stk35, Snord110, Lzts3, Adissp, ENSMUSG00000087405,
Rnf24, Rassf2, Tmem230, Cds2, Gpcpd1, Mcm8, Trmt6, Crls1, Gm14104, Ism1, ENSMUSG00000085071, Snrpb2, Rrbp1, Ralgapa2, Apmap, Abhd12, Nanp, Fam110a, Csnk2a1, Tbc1d20, Tm9sf4, Kif3b, ENSMUSG00000079001, Nol4l, Commd7,
Dnmt3b, ENSMUSG00000079000, Mapre1, Cbfa2t2, 1700003F12Rik, Pxmp4, Zfp341, ENSMUSG00000097602, Ncoa6, Uqcc1, Cep250, Ergic3, 6430550D23Rik, Spag4, Cpne1, Rbm12, Gm28036, Nfs1, Romo1, Epb41l1, Aar2, Dlgap4, 4930405A21Rik, Tgm2, Actr5,
Ppp1r16b, Plcg1, Tox2, Oser1, ENSMUSG00000099632, Ttpal, Ywhab, Stk4, Sys1, Gm14302, Gm20458, Pigt, Ube2c, ENSMUSG00000086453, Ncoa5, Ocstamp, Eya2, Ncoa3, Gm11464, Prex1, Trp53rkb, Arfgef2, Cse1l, Stau1, ENSMUSG00000083436,
Kcnb1, 1110018N20Rik, Spata2, Cebpb, Gm14321, Ptpn1, Pard6b, Zfp217, Rae1, Gm20490, Npepl1, Prelid3b, Taf4, 4921531C22Rik, Gid8, Slc17a9, Mir124a-3, ENSMUSG00000098051, Ythdf1, Arfgap1, Ppdpf, Tpd52l2, Zfp512b, Samd10, Prpf6,
Tcea2, Polr3k, Hey1, Snx16, Armc1, Ect2, 1700125G22Rik, Nceh1, Prkci, Mfn1, Ndufb5, Mrpl47, Fxr1, Gm43077, Dnajc19, Dcun1d1, ENSMUSG00000085655, Anxa5, 1810062G17Rik, Mir7009, Exosc9, Ccna2, Fgf2, Ankrd50, Intu,
Hspa4l, Larp1b, ENSMUSG00000103843, Ndufc1, Setd7, Foxo1, Gm20402, Gm30292, Gm20750, Nhlrc3, Proser1, Supt20, Exosc8, Alg5, Spart, Rnf13, Tsc22d2, ENSMUSG00000106553, Mbnl1, B430305J03Rik, Dhx36, Plch1, Miso1, Ccnl1, Gm37305,
Rsrc1, Gfm1, Ift80, Smc4, Kpna4, Golim4, Gm37256, Rapgef2, 6430573P05Rik, Fnip2, 4930589L23Rik, Tmem154, Fbxw7, Snord73b, Etv3, Etv3l, Sh2d2a, Pmf1, Arhgef2, ENSMUSG00000093390, Rusc1, Thbs3, Mtx1, Dpm3, Slc50a1,
Gm15417, She, Atp8b2, Ltap1, Ubap2l, Gm53012, Rab13, Rps27, Jtb, S100a3, Them4, Tdrkh, ENSMUSG00000097515, Gm42463, Mrpl9, Oaz3, Snx27, Psmb4, Rfx5, Pi4kb, Zfp687, ENSMUSG00000085956, Pip5k1a, Vps72, Cdc42se1,
Mllt11, Prune1, Mcl1, Rprd2, Plekho1, Sf3b4, ENSMUSG00000097204, H2bc21, H3c15, Gm38227, Txnip, Polr3gl, Ankrd34a, Rbm8a, 6330549D23Rik, Pias3, Rnf115, Polr3c, Acp6, Wars2, Gm43121, Man1a2, Ptgfrn, Bcas2, Hipk1,
Dclre1b, Ap4b1, Gm43064, ENSMUSG00000084760, Phtf1, Phtf1os, Gm24223, Mov10, Rap1a, Dennd2d, Ampd2, Amigo1, Psma5, ENSMUSG00000085102, ENSMUSG00000088185, Gm43435, Tmem167b, Wdr47, Prpf38b, Eeig2, Vav3, Rnpc3, Cdc14a, Rtca, Ptbp2,
Alg14, Cnn3, Gm42928, Gclm, Dnttip2, Larp7, Zgrf1, Ap1ar, Gm43653, Fam241a, Gar1, Sec24b, Hadh, Cyp2u1, ENSMUSG00000097761, Aimp1, Tbck, Cisd2, Manba, Slc39a8, Dnajb14, Trmt10a, Mttp, Stpg2, Pdlim5,
Lmo4, Znhit6, 2410004B18Rik, Rpf1, Zzz3, Gm24494, Acadm, Ankrd13c, Bpnt2, Ubxn2b, Rab2a, Chd7, Plekhf2, Ints8, Dpy19l4, Rad54b, Gem, Tmem64, Osgin2, Ripk2, Parail, Cpne3, Rmdn1, Ccnc, Usp45,
Fbxl4, Mms22l, ENSMUSG00000083872, Bach2, ENSMUSG00000087049, Casp8ap2, Mdn1, Lyrm2, Ankrd6, Rragd, Akirin2, Smim8, Mob3b, C9orf72, ENSMUSG00000084828, Rigi, Tzmp1, Topors, Aptx, Dnaja1, Mir207, Bag1, Chmp5, Ube2r2, Ubap2,
Galt, Stoml2, Gba2, Rgp1, Reck, Glipr2, Clta, Exosc3, Slc25a51, Ncbp1, Tstd2, Xpa, Foxe1, ENSMUSG00000087383, Nans, Tbc1d2, Tgfbr1, Erp44, Invs, Tex10, Nipsnap3b, Abca1, Lexis1, Fktn, Elp1,
Abitram, Ctnnal1, Tmem245, Txn1, Hsdl2, E130308A19Rik, Inip, Slc31a2, Hdhd3, Trim32, Cdk5rap2, Dmac1, Snapc3, Psip1, Haus6, Rps6, Acer2, Gm13286, ENSMUSG00000086074, Mtap, Tusc1, Plaa, Jun, Gm12708, Tm2d1,
ENSMUSG00000088548, Usp1, Atg4c, Dnajc6, Dnai4, Oma1, Ttc4, Lrrc42, Ift25, Ndc1, Glis1, ENSMUSG00000092723, Zyg11b, Txndc12, Btf3l4, Kti12, Nrdc, Faf1, Foxd2, Foxd2os, Cmpk1, Stil, Atpaf1, Mknk1, Nsun4,
ENSMUSG00000028698, Akr1a1, Zswim5, Plk3, Kif2c, Dmap1, Ipo13, St3gal3, Elovl1, Cdc20, Tmem125, Ccdc30, Nfyc, Cap1, Rragc, Gm12905, Fhl3, Sf3a3, Gm12915, Mtf1, Cdca8, Airim, Mrps15, Lsm10, Stk40,
Thrap3, Gm25323, Map7d1, Ago3, Ago1, Psmb2, Trim62, 1700086P04Rik, Yars1, S100pbp, Marcksl1, Hdac1, Tmem234, Eif3i, Txlna, Kpna6, Tmem39b, Ythdf2, ENSMUSG00000064949, Trnau1ap, Rcc1, Snora73b, Gm12981, Dnajc8, Eya3,
Rpa2, Stx12, Gm13033, Gpr3, Tmem222, Gpatch3, Gpn2, Zdhhc18, Arid1a, Dhdds, Aunip, Syf2, Clic4, Nipal3, Fuca1, Hmgcl, Pithd1, Eloa, ENSMUSG00000059291, Kdm1a, ENSMUSG00000101493, Hspg2, Alpl, Hp1bp3, Kif17,
Capzb, Akr7a5, Slc66a1, Mrto4, Emc1, ENSMUSG00000095878, Sdhb, Necap2, Hspb7, Zbtb17, Efhd2, Gm29367, Prdm2, Plod1, Agtrap, Mad2l2, Disp3, Mtor, Casz1, Dffa, Slc25a33, Spsb1, Rere, Gm23405, Camta1,
Zbtb48, Nol9, Tas1r1, Acot7, Icmt, Rpl22, ENSMUSG00000090057, Nphp4, Pank4, Pex10, Mib2, Ssu72, Ccnl2, Dvl1, Ube2j2, 9430015G10Rik, Plekhn1, Fam133b, Gm43017, Gatad1, Gtpbp10, Rundc3b, Abcb1b, Gm5106, Gm29254,
Gm43215, Fam185a, Ccdc146, ENSMUSG00000106269, Kmt2e, ENSMUSG00000105987, Snhg26, Hycc1, Nup42, Cdk5, Tmub1, ENSMUSG00000105858, Agap3, ENSMUSG00000104190, Smarcd3, Nub1, Prkag2, 2900005J15Rik, Kmt2c, 1700096K18Rik, Rbm33, Lmbr1, ENSMUSG00000097561, Ube3c, Garem2,
3110082J24Rik, Hadha, Hadhb, ENSMUSG00000085099, Slc35f6, Mir5625, Gm9924, ENSMUSG00000101678, Gtf3c2, Zfp513, Mrpl33, Fosl2, Yes1, ENSMUSG00000107277, Pisd, Tmem129, Tacc3, Letm1, Poln, Haus3, Tnip2, Sh3bp2, Add1, Mir7036b, Slc75a1,
Nop14, Grk4, Htt, Trmt44, Grpel1, 2210406O10Rik, Tbc1d14, Man2b2, Jakmip1, Wdr1, Rab28, Cpeb2, Gm7854, Fbxl5, Gm43182, Lap3, Lcorl, ENSMUSG00000105459, Zcchc4, Anapc4, Tlr6, Rhoh, Txk, Tec, Fryl,
Dcun1d4, Sgcb, Gm43799, Snora26, Dancr, Gm43416, Scfd2, Fip1l1, Tmem165, Srp72, Hopx, ENSMUSG00000087541, Igfbp7, Ythdc1, Mob1b, Ankrd17, Gm9958, Naaa, Scarb2, Gm42602, Gm42601, Antxr2, Gm42759, Coq2, Zfp326,
Zfp644, Gm28039, Tgfbr3, Ephx4, Gm42902, Dipk1a, Mtf2, Ccdc18, Tmed5, Pigg, Gm43081, Tmem175, Gak, Fgfrl1, Golga3, ENSMUSG00000086247, Pgam5, Fbrsl1, Gm42596, Ulk1, Ttc28, Tfip11, Ficd, Coro1c, Alkbh2,
Ung, Fam222a, Tchp, Unc119b, Coq5, Srsf9, Sirt4, Rab35, 1110006O24Rik, Prkab1, 4933424N20Rik, Gm43637, Pebp1, Rfc5, ENSMUSG00000086075, Med13l, Rbm19, Rasal1, Dtx1, Ptpn11, Hectd4, Trafd1, Gm42020, Naa25, Acad12,
Atxn2, Vps29, Rad9b, Atp2a2, Camkk2, Gm43684, Orai1, ENSMUSG00000106555, Tmem120b, Rhof, 4932422M17Rik, Setd1b, Bcl7a, ENSMUSG00000087336, Mlxip, Gm15747, Diablo, Mir7647, Clip1, Gm43797, Gm42651, Kntc1, Rsrc2, Hip1r, Vps37b,
ENSMUSG00000106261, Cdk2ap1, Gm37415, Kmt5a, Rilpl2, Ccdc92, Zfp664, Ncor2, Scarb1, Dhx37, Bri3bp, Slc15a4, Gm43474, Chchd2, Kctd7, Rabgef1, Sbds, Tyw1, Rcc1l, B230377A18Rik, Rfc2, Por, Orai2, Prkrip1, Sh2b2,
Cux1, ENSMUSG00000106190, Ufsp1, Mir8116, Pop7, 9130604C24Rik, Mospd3, ENSMUSG00000105408, ENSMUSG00000029720, Fbxo24, Lrch4, Agfg2, Nyap1, Pilrb1, ENSMUSG00000106478, Zscan21, Zfp113, Cops6, Ap4m1, Mcm7, Zfp157, Dnaaf5, ENSMUSG00000086873, Sun1, Chlsn,
Mafk, Psmg3, Gm26938, Mrm2, Nudt1, Iqce, Amz1, Foxk1, Ap5z1, Rnf216, Spdye4b, Rbak, Usp42, Eif2ak1, Lmtk2, Bhlha15, Tecpr1, Gm43267, Trrap, Arpc1a, Zkscan5, Zfp655, Cdk8, Usp12, ENSMUSG00000104845,
Rpl21, Gtf3a, Lnx2, Ubl3, ENSMUSG00000087647, Katnal1, ENSMUSG00000106738, N4bp2l2, Pds5b, ENSMUSG00000097321, Slc25a13, Sdhaf3, Gm26774, Asns, Glcci1, A430035B10Rik, Tmem106b, Tmem168, St7, ENSMUSG00000098567, ENSMUSG00000098767, ENSMUSG00000098874, ENSMUSG00000098525, Lsm8, ENSMUSG00000106874,
Ndufa5, Asb15, Gcc1, Snd1, Atp6v1f, Tspan33, Smo, Ahcyl2, Smkr-ps, Ube2h, 1700095J07Rik, Klhdc10, Tmem209, Ssmem1, Lncpint, Mkln1, Mkln1os, Akr1b1, Wdr91, Nup205, Stmp1, Creb3l2, Trim24, Klrg2, Braf,
Mrps33, Agk, Dennd11, Ephb6, Casp2, Cul1, ENSMUSG00000052241, Rny1, Zfp786, Zfp783, Zfp777, Gimap9, Malsu1, Osbpl3, Spmip4, Mir148a, Snx10, Hoxa11, ENSMUSG00000086427, ENSMUSG00000098435, ENSMUSG00000098717, ENSMUSG00000098969, Hibadh, Gm24355, Creb5,
Plekha8, Gars1, Lsm5, Avl9, Kbtbd2, ENSMUSG00000108080, Nt5c3, Vmn1r4, Pyurf, Lancl2, Gprin3, Smarcad1, Ndnf, Mad2l1, Gng12, ENSMUSG00000053442, Il12rb2, Rpia, Rnf103, Reep1, Mrpl35, St3gal5, Usp39, 0610030E20Rik, Mat2a,
Particl, Suclg1, Sema4f, Wbp1, Gm44287, Ino80b, Rtkn, Dctn1, Bola3, Dguok, Nagk, Paip2b, Dysf, Gm33024, Spr, Sfxn5, Egr4, Alms1, ENSMUSG00000101655, Aak1, 2610306M01Rik, Arhgap25, Gm44198, Rab43, Rpn1,
Ruvbl1, Abtb1, Gm15612, Mcm2, Tpra1, Chchd6, Txnrd3, Zxdc, Gm45217, Ccdc174, Gm44712, Slc25a26, Kbtbd8, ENSMUSG00000085413, Suclg2, Uba3, Mitf, Foxp1, Shq1, Sumf1, Thumpd3, Gm43868, Brpf1, Gm43935, Ogg1,
Gm15492, Tada3, Arpc4, Creld1, Emc3, Fancd2, Tamm41, Tsen2, Rpl32, Snora7a, Tmcc1, Dcp1b, Adipor2, Erc1, Rad52, ENSMUSG00000097831, Wnk1, Hdhd5, Atp6v1e1, Bcl2l13, Bid, Usp18, Slc2a3, Foxj2, Gm26826,
Pex5, Atn1, Gm45234, Cd4, ENSMUSG00000055818, Mlf2, Zfp384, Chd4, Mir7045, Mrpl51, Ncapd2, ENSMUSG00000030337, Cd27, Tnfrsf1a, Ndufa9, Parp11, Cracr2a, ENSMUSG00000056771, Tulp3, Gm26770, Fkbp4, Gm10069, Clec2d, Gm47861, Gabarapl1,
ENSMUSG00000097675, Smim10l1, Mansc1, Borcs5, Gpr19, 2810454H06Rik, Gm44238, Apold1, Ddx47, Gprc5a, Fam234b, H2aj, ENSMUSG00000105415, BC049715, Arhgdib, Plekha5, Pyroxd1, C2cd5, Ppfibp1, Klhl42, Ccdc91, ENSMUSG00000072660, 4732416N19Rik, Caprin2, Amn1,
Bicd1, Ndufa3, Tfpt, Prpf31, Leng1, Gm15929, Leng9, Ppp1r12c, Kmt5c, Ube2s, Zfp784, U2af2, Gm45133, Zfp787, Gm45841, Gm36371, Zfp444, Gm45069, Zfp78, Zfp954, Gm44697, Zscan18, Rps5, 1810019N24Rik, Trim28,
Mzf1, Bicra, Napa, Sae1, Gm45508, Arhgap35, Slc1a5, Strn4, Fkrp, Prkd2, Fbxo46, Vasp, ENSMUSG00000097266, Gm44698, Ercc1, Ercc2, Gemin7, Clasrp, Bcl3, Zfp61, Arhgef1, Zfp526, Gsk3a, Dmac2, B9d2,
Tgfb1, Ccdc97, Snrpa, Actmap, Numbl, ENSMUSG00000084974, Sertad3, Pld3, 2310022A10Rik, Akt2, Psmc4, Eid2b, Timm50, Plekhg2, Gm44710, Fbxo27, Ech1, Rasgrp4, Fam98c, ENSMUSG00000099098, Ggn, Zfp420, Zfp383, Zfp14, Zfp82,
Gm26920, Zfp566, Zfp260, Zfp146, Gm5113, Aplp1, Psenen, U2af1l4, Gm49396, Kmt2b, Haus5, Gm21982, Tmem147, Tmem147os, Gm17077, Fxyd5, Cebpg, ENSMUSG00000108333, Pdcd5, Dpy19l3, 1600014C10Rik, Plekhf1, Pop4, Gm28453, Gm33989,
2610021A01Rik, Zfp141, Ctu1, ENSMUSG00000108783, 1700028J19Rik, 2410002F23Rik, Gm28496, Josd2, Nr1h2, Akt1s1, Tbc1d17, Mir707, Med25, Ap2a1, ENSMUSG00000109111, Irf3, Bcl2l12, Scaf1, Snord35b, ENSMUSG00000065628, Snord35a, Snord34, Mir5121, Gm45713, Flt3l,
Slc6a21, Trpm4, Snrnp70, Ftl1, ENSMUSG00000110350, Dhdh, ENSMUSG00000003271, ENSMUSG00000109602, Cyth2, Gm45444, Grin2d, Odad1, Uevld, Tmem86a, Gm45474, Gm14377, E2f8, Gm2788, Prmt3, Gas2, Tubgcp5, Nipa2, ENSMUSG00000087178, Herc2, Gm34121,
Gm27252, Nsmce3, Tars3, Tm2d3, Asb7, Lins1, Lrrc28, Synm, Gm45102, Fam169b, ENSMUSG00000086628, Arrdc4, Akap13, Mfge8, Abhd2, ENSMUSG00000108387, Idh2, Ngrn, Rccd1, Unc45a, Hddc3, Man2a2, Iqgap1, Wdr73, Zfp592,
Gm44899, Gm44967, 2900076A07Rik, 3110040N11Rik, Gm45845, Gm45016, Gm10160, ENSMUSG00000109383, Mex3b, Stard5, Gm16638, Tlnrd1, Zfand6, 2610206C17Rik, Tmem135, Gm44995, Gm45223, Tmem126a, Gm44907, Tmem126b, Ankrd42, Gm37008, Rab30, ENSMUSG00000074024, Usp35,
Kctd21, Rsf1, Aamdc, Aqp11, Capn5, ENSMUSG00000097749, Acer3, Wnt11, Uvrag, Gm45185, Dgat2, Rnf169, Ucp2, Arhgef17, Fchsd2, Atg16l2, Arap1, ENSMUSG00000110239, Anapc15, Numa1, Pgap2, Nup98, Trim68, Trim3, Taf10,
Dennd5a, Tmem41b, Usp47, Bmal1, Btbd10, Rras2, Copb1, Pik3c2a, ENSMUSG00000108461, Smg1, 4930583K01Rik, Syt17, Coq7, Knop1, Iqck, Uqcrc2, Gm45112, Mosmo, ENSMUSG00000097343, Slc68a2, Cdr2, Gga2, Plk1, ENSMUSG00000086942, Tnrc6a,
Il4ra, Katnip, Gtf3c1, Sbk1, Lat, Nfatc2ip, Gm45141, Rabep2, Sh2b1, Tufm, Eif3c, Gm25579, Sgf29, 2510046G10Rik, Bola2, Slx1b, Coro1a, Mapk3, Ypel3, ENSMUSG00000055323, Ppp4c, Tlcd3b, Tmem219, Kctd13, Cdipt,
Cdiptos, AI467606, Zfp771, Sephs2, Gm44729, Zfp764, Zfp688, Zfp689, B130055M24Rik, Srcap, 1700008J07Rik, Orai3, Setd1a, Prss36, Fus, Armc5, Zfp696, ENSMUSG00000084964, Inpp5f, Mcmbp, Sec23ip, Gm44672, Ate1, Tacc2, 2310057M21Rik,
Oat, Eef1akmt2, Uros, Bccip, Dhx32, Fank1, Glrx3, Ppp2r2d, Mapk1ip1, Inpp5a, Echs1, Gm45785, Sirt3, Psmd13, Ifitm2, Gm45717, B4galnt4, Sigirr, Hras, Rassf7, Tmem80, Deaf1, Taldo1, Gatd1, Slc25a22,
Snora52, Pnpla2, Tollip, Mob2, Ctsd, Ascl2, Cd81, R74862, Tssc4, Cars1, ENSMUSG00000086828, Tnfrsf26, E230032D23Rik, Osbpl5, Fadd, LTO1, Bc1, Insr, Snapc2, Timm44, Zfp958, Abhd13, Lig4, 9530052E02Rik, Ankrd10,
Mir7238, Arhgef7, Mcf2l, Rasa3, Tdrp, Erich1, ENSMUSG00000074461, Mcph1, Xkr5, Gm10060, Gm21769, Ckap2, Gpat4, ENSMUSG00000103925, Gins4, Tacc1, Lsm1, Bag4, Hgsnat, Pomk, Rnf170, Hook3, Gm45692, Erlin2, Plpbp,
ENSMUSG00000091154, Rab11fip1, Mak16, Wrn, Purg, Ppp2cb, Leprotl1, Dusp4, Tnks, ENSMUSG00000054247, Eri1, Tusc3, Fgf20, Micu3, Mir7666, Asah1, Frg1, Snx25, Gm15634, Cenpu, Rwdd4a, Trappc11, E030037K01Rik, Hmgb2, Galnt7,
Ddx60, Gm45418, Tma16, Naf1, Gm10033, Zfp868, Gatad2a, Sugp1, Mau2, Nr2c2ap, Slc25a42, Homer3, Crtc1, Klhl26, Kxd1, Fkbp8, Isyna1, Ssbp4, Gm3336, Rab3a, Pik3r2, ENSMUSG00000100691, Arrdc2, Slc5a5, Rpl18a,
Use1, Ocel1, Ankle1, Abhd8, Dda1, Mvb12a, Colgalt1, Jak3, Fcho1, Zfp709, Zfp961, Gm16091, Hsh2d, Ap1m1, Med26, Tmem38a, Smim7, Sin3b, Hmox1, Mcm5, Arhgap10, ENSMUSG00000097882, Prmt9, Slc10a7, Rbmxl1,
Lsm6, Zfp827, Anapc10, Abce1, Smarca5, Usp38, Inpp4b, Noazfp, Gipc1, Adgre5, Asf1b, Gm10644, Prkaca, Misp3, Mir1199, Gm37352, Mri1, Ier2, Gm50464, G430095P16Rik, Rad23a, Calr, ENSMUSG00000087685, Rnaseh2a, Prdx2,
Thsd8, Junb, Tnpo2, Dhps, Itfg1, Phkb, Lonp2, ENSMUSG00000098434, Tent4b, Adcy7, Brd7, Rbl2, Aktip, Crnde, Amfr, Nudt21, Ogfod1, Bbs2, Mt3, Nlrc5, ENSMUSG00000097194, Arl2bp, Kifc3, Usb1, Zfp319,
Got2, Tk2, Cmtm3, Dync1li2, ENSMUSG00000110630, Terb1, Phaf1, B3gnt9, Tradd, Fbxl8, E2f4, Ripor1, Carmil2, Enkd1, 4933405L10Rik, Gfod2, Cenpt, Thap11, Pskh1, Zfp90, Utp4, Chtf8, Derpc, Cyb5b, Wwp2,
Psmd7, Zfp821, Atxn1l, Phlpp2, Gm17344, Pdpr, ENSMUSG00000084808, Mlkl, Znrf1, Zfp1, Bcar1, Mon1b, Mbtps1, Atp2c2, Cotl1, Zdhhc7, A130014A01Rik, 6430548M08Rik, Gse1, Fbxo31, ENSMUSG00000097812, Slc7a5, ENSMUSG00000074052, Gm37497, Banp,
Gm27011, Zc3h18, Cyba, Rnf166, Ctu2, Aprt, Rpl13, ENSMUSG00000064450, Vps9d1, Zfp276, Spire2, Rab4a, Ccsap, Arv1, Ttc13, Trim67, Disc1, Coa6, ENSMUSG00000110498, Gm26397, Tomm20, Nrp1, Mir1903, Gm10719, Kbtbd3,
Aasdhppt, Dcun1d5, Dync2h1, Maml2, Fam76b, Mre11a, Ankrd49, Smco4, Zfp317, Zfp560, ENSMUSG00000110910, Shfl, Ppan, S1pr2, Icam4, Icam5, Mir1900, Gm47079, Tyk2, Pde4a, Atg4d, Cdkn2d, Slc44a2, Gm39302, ENSMUSG00000110915,
Qtrt1, Gm16853, Dnm2, Spc24, Dock6, Swsap1, Zfp809, Zfp810, Rp9, Bbs9, Herpud2, Gm29642, Acad8, Thyn1, Vps26b, Ncapd3, Nfrkb, Fli1, Rpusd4, Sir2l1, Ddx25, Chek1, Stt3a, Gm26787, Ccdc15,
Zfp202, Ubash3b, Sc5d, Thy1, Usp2, Dpagt1, Vps11, Phldb1, Tmem25, Gm48702, Atp5mg, ENSMUSG00000111082, Cd3e, Gm48720, Il10ra, Sidt2, A830035O19Rik, Pafah1b2, Ncam1, Sdhd, Timm8b, Pih1d2, Nkapd1, Ppp2r1b, Poglut3,
Npat, Atm, Slc35f2, Psma4, AY074887, Ube2q2, Nrg4, Tmem266, Rcn2, Imp3, Ptpn9, Sin3a, Man2c1, Man2c1os, Ppcdc, Fam219b, ENSMUSG00000097445, Csk, Ubl7, Sema7a, Glce, Mir5133, Anp32a, Cln6, ENSMUSG00000094201,
Map2k5, Smad3, Smad6, Dis3l, Rab11a, Dennd4a, Ints14, Hacd3, Parp16, Mtfmt, Plekho2, Ppib, Herc1, Rab8b, Lactb, Tpm1, Bnip2, Gm28731, Rnf111, Rfx7, 4930509E16Rik, Nedd4, Ccpg1, Pierce2, Rab27a,
Gm27186, Gnb5, ENSMUSG00000111348, Elovl5, Fbxo9, Cilk1, Cgas, Mto1, Gm17324, Slc17a5, Cox7a2, Irak1bp1, Ttk, Ube3d, Cep162, Snhg5, Gm29395, Trpc1, Gk5, Rasa2, Nmnat3, Armc8, Dbr1, Nck1, Ppp2r3a,
Topbp1, Mrpl3, Alas1, Gm33564, Poc1a, Rpl29, Abhd14b, Abhd14a, Rad54l2, Manf, ENSMUSG00000090207, Mapkapk3, Tmem115, Tusc2, Hyal3, Naa80, ENSMUSG00000102324, Gnai2, Rbm5, Rbm6, Inka1, Ip6k1, 4930535L15Rik, Gmppb, Rnf123,
Lamb2, Usp19, Qrich1, Impdh2, Ndufaf3, ENSMUSG00000103103, Dalrd3, Wdr6, Slc26a6, Uqcrc1, Pfkfb4, Gm38004, Shisa5, Trex1, Ccdc51, Tma7, Plxnb1, Nme6, ENSMUSG00000070282, Dhx30, Mir6236, Ptpn23, Als2cl, Tmie, Ccrl2,
Pdcd6ip, Ubp1, Fbxl2, Crtap, Glb1, Tmppe, Ccr4, Cnot10, Dync1li1, Cmtm6, Cmtm7, Gpd1l, Osbpl10, Tgfbr2, Plcd1, Dlec1, Wdr48, Gm2449, Slc25a38, Gm26448, 5830454E08Rik, Trak1, Vipr1, Lyzl4, Ss18l2,
Ano10, Zfp445, Limd1, 2010315B03Rik, Usp27x, Gm14379, Gpkow, Otud5, Pim2, Slc35a2, Hdac6, Mid1ip1, Gm14493, Med14, Gm14634, Kdm6a, Uba1, Cdk16, Elk1, Dock11, Septin6, Stag2, Gm37564, Zdhhc9, Utp14a,
Rab33a, Zfp280c, Mbnl3, ENSMUSG00000086173, Ints6l, Mmgt1, Arhgef6, Rbmx, Ids, Mtmr1, Vma21, Hcfc1, Irak1, Mir718, Mir5132, Emd, Atp6ap1, Tbl1x, Prkx, Klhl15, Fam90a1b, Apoo, Yipf6, Pdzd11, Kif4,
Snx12, Foxo4, Med12, Cited1, Gm14858, Ftx, Atrx, Taf9b, Itm2a, Dach2, Trmt2b, Cenpi, Rpl36a, Gla, Hnrnph2, Bhlhb9, Morf4l2, BC065397, Slc25a53, Rnf128, Tsc22d3, Acsl4, Tmem164, Huwe1, Ribc1,
Smc1a, Tspyl2, Acot9, Prdx4, Sms, Mbtps2, Rps6ka3, Eif1ax, Map7d2, Pdha1, Cdkl5, Ap1s2, Tmsb4x, Ddx3y

Transcription factor: Hif1a (hypoxia inducible factor 1, alpha subunit)
